Gene list: Progressive non-fluent aphasia
Species: Homo sapiens
Database: Enrichr library Rare Diseases GeneRIF Gene Lists
Set type: genes associated with a disease
Resource: https://www.ncbi.nlm.nih.gov/gene/about-generif

Genes (10):
TARDBP, NEFL, GRN, SQSTM1, MAPT, ARHGAP35, TOMM40, APOE, SERPINA1, C9orf72
